# homotypic cell-cell adhesion

Organism: Mus musculus
Source: Gene Ontology annotations
Aspect: biological process
Evidence codes: IBA biological aspect of ancestor; IDA direct assay; IEA electronic annotation; IMP mutant phenotype; ISO sequence orthology; ISS sequence or structural similarity

The attachment of a cell to a second cell of the identical type via adhesion molecules.

Genes annotated directly (11):
- Ncam1 (neural cell adhesion molecule 1): acts upstream of or within, IMP PMID:7613634
- Cd99 (CD99 antigen): acts upstream of or within, IDA PMID:17344467; IMP PMID:17344467 | involved in, IBA
- Ptpru (protein tyrosine phosphatase receptor type U): acts upstream of or within, IDA PMID:9054423
- Cxadr (coxsackie virus and adenovirus receptor): involved in, ISS; IBA; ISO
- Cd99l2 (CD99 antigen-like 2): acts upstream of or within, IDA PMID:17344467
- Mip (major intrinsic protein of lens fiber): involved in, ISS; IEA; ISO
- Cd24a (CD24a antigen): acts upstream of or within, IMP PMID:7613634
- Megf10 (multiple EGF-like-domains 10): involved in, ISS; IEA; ISO
- Megf11 (multiple EGF-like-domains 11): involved in, IDA PMID:22407321
- Tjp2 (tight junction protein 2): involved in, ISO
- L1cam (L1 cell adhesion molecule): acts upstream of or within, IMP PMID:7613634

Further genes annotated to more specific terms (45):
- Bloc1s4 (biogenesis of lysosomal organelles complex-1, subunit 4, cappuccino)
- Cdhr2 (cadherin-related family member 2)
- Cdhr5 (cadherin-related family member 5)
- Cfh (complement component factor h)
- Comp (cartilage oligomeric matrix protein)
- Ctnna3 (catenin alpha 3)
- Dsc2 (desmocollin 2)
- Dsg2 (desmoglein 2)
- Dsp (desmoplakin)
- Entpd1 (ectonucleoside triphosphate diphosphohydrolase 1)
- F2rl3 (F2R like thrombin or trypsin receptor 3)
- Fermt3 (fermitin family member 3)
- Fga (fibrinogen alpha chain)
- Fgb (fibrinogen beta chain)
- Fgg (fibrinogen gamma chain)
- Gata1 (GATA binding protein 1)
- Gla (galactosidase, alpha)
- Gnas (GNAS complex locus)
- Gp6 (glycoprotein 6 platelet)
- Itgb3 (integrin beta 3)
- Jup (junction plakoglobin)
- Mmrn1 (multimerin 1)
- P2ry12 (purinergic receptor P2Y, G-protein coupled 12)
- Pdgfra (platelet derived growth factor receptor, alpha polypeptide)
- Pdia2 (protein disulfide isomerase associated 2)
- Pdia3 (protein disulfide isomerase associated 3)
- Pdia4 (protein disulfide isomerase associated 4)
- Pdia6 (protein disulfide isomerase associated 6)
- Pear1 (platelet endothelial aggregation receptor 1)
- Pip5k1c (phosphatidylinositol-4-phosphate 5-kinase, type 1 gamma)
- Pkp2 (plakophilin 2)
- Plek (pleckstrin)
- Ppia (peptidylprolyl isomerase A)
- Ptpn6 (protein tyrosine phosphatase, non-receptor type 6)
- Rap2b (RAP2B, member of RAS oncogene family)
- Slc6a4 (solute carrier family 6 (neurotransmitter transporter, serotonin), member 4)
- Slc7a11 (solute carrier family 7 (cationic amino acid transporter, y+ system), member 11)
- Stxbp1 (syntaxin binding protein 1)
- Stxbp3 (syntaxin binding protein 3)
- Tspan32 (tetraspanin 32)
- Tspan9 (tetraspanin 9)
- Tubb1 (tubulin, beta 1 class VI)
- Tyro3 (TYRO3 protein tyrosine kinase 3)
- Ubash3b (ubiquitin associated and SH3 domain containing, B)
- Wnt3a (WNT family member 3A)

Identifier: GO:0034109
Parent terms: is a cell-cell adhesion
Child terms with annotated genes: platelet aggregation (37); cardiac muscle cell-cardiac muscle cell adhesion (7); intermicrovillar adhesion (2)
